protein deglutarylation (GO:0061698)
Homo sapiens, miEAA, GO Annotations indirect mature

microRNAs (4):
hsa-miR-125a-5p hsa-miR-125b-5p hsa-miR-335-5p hsa-miR-34a-5p
